Organism: Homo sapiens
Source: miEAA, miRPathDB KEGG mature

microRNAs (2):
hsa-miR-7-5p hsa-miR-494-5p

microRNA set: beta-Alanine metabolism
